COPS5 (Homo sapiens): relations recorded in curated interaction databases (part 1 of 2)

COPS5 interacts with AAAS (BioGRID) [PMID 31950832]; ABCA1 (BioGRID) [PMID 19268428]; ABCA10 (IntAct/BioGRID) [PMID 21145461]; ABCF1 (IntAct/BioGRID) [PMID 21145461]; ABCF2 (BioGRID) [PMID 31950832]; ABRAXAS2 (IntAct) [PMID 19214193]; ABTB2 (IntAct/BioGRID) [PMID 21145461]; ACAT1 (BioGRID) [PMID 21145461]; ACBD3 (BioGRID) [PMID 31950832]; ACP1 (IntAct/BioGRID) [PMID 21145461]; ACSBG2 (IntAct/BioGRID) [PMID 21145461]; ACTA2 (IntAct/BioGRID) [PMID 21145461]; ACTB (IntAct/BioGRID) [PMID 21145461]; ACTBL2 (IntAct/BioGRID) [PMID 21145461]; ACTR1A (IntAct/BioGRID) [PMID 21145461]; AGL (IntAct/BioGRID) [PMID 21145461]; AGO1 (IntAct/BioGRID) [PMID 21145461]; AGO2 (IntAct/BioGRID) [PMID 21145461]; AGPS (BioGRID) [PMID 31950832]; AHCY (IntAct/BioGRID) [PMID 21145461]; AHCYL1 (BioGRID) [PMID 31950832, 35831314]; AHCYL2 (BioGRID) [PMID 31950832]; AHR (BioGRID) [PMID 27060206]; AIFM1 (IntAct/BioGRID) [PMID 21145461]; AIMP1 (IntAct/BioGRID) [PMID 21145461, 31950832].
COPS5 interacts with AK2 (BioGRID) [PMID 31950832]; AKAP8 (IntAct/BioGRID) [PMID 21145461]; ALDH3A2 (BioGRID) [PMID 31950832]; ALDH7A1 (BioGRID) [PMID 31950832]; ALDH9A1 (BioGRID) [PMID 31950832]; ALDOC (IntAct/BioGRID) [PMID 21145461]; ALYREF (IntAct/BioGRID) [PMID 21145461]; AMBRA1 (IntAct/BioGRID) [PMID 21145461]; AMH (BioGRID) [PMID 17951406]; AMOT (IntAct) [PMID 18850735]; AMOTL1 (IntAct) [PMID 18850735]; AMPD1 (IntAct/BioGRID) [PMID 21145461]; ANAPC2 (IntAct/BioGRID) [PMID 21145461]; ANAPC7 (IntAct/BioGRID) [PMID 21145461]; ANKRD12 (IntAct/BioGRID) [PMID 21145461]; ANKRD39 (BioGRID) [PMID 33961781]; ANXA7 (BioGRID) [PMID 31950832]; AP1B1 (IntAct/BioGRID) [PMID 21145461]; APBB3 (IntAct/BioGRID) [PMID 28514442, 33961781]; APC (BioGRID) [PMID 19576224]; APCS (IntAct/BioGRID) [PMID 21988832]; APMAP (BioGRID) [PMID 31950832]; APP (IntAct/BioGRID) [PMID 21832049, 23926111, 31413325, 35914814]; ARFGAP1 (IntAct/BioGRID) [PMID 21988832]; ARG1 (IntAct) [PMID 21145461].
COPS5 interacts with ARHGEF11 (IntAct) [PMID 18850735]; ARMC6 (BioGRID) [PMID 31950832]; ASB6 (IntAct/BioGRID) [PMID 21145461, 31950832, 33961781]; ASNS (IntAct/BioGRID) [PMID 21145461]; ATF1 (IntAct/BioGRID) [PMID 21145461]; ATM (BioGRID) [PMID 24710276]; ATP1A1 (IntAct) [PMID 21145461]; ATP1A4 (BioGRID) [PMID 21145461]; ATP5F1A (IntAct/BioGRID) [PMID 18850735, 35831314]; ATP5PO (BioGRID) [PMID 31950832]; ATP6V0D1 (BioGRID) [PMID 31950832]; ATRN (IntAct/BioGRID) [PMID 18230642, 18624398]; AXL (BioGRID) [PMID 36736316]; BABAM1 (IntAct) [PMID 19214193]; BABAM2 (BioGRID) [PMID 19214193]; BACE1 (BioGRID) [PMID 23926111]; BAG4 (IntAct/BioGRID) [PMID 21145461]; BASP1 (IntAct/BioGRID) [PMID 18850735, 35831314]; BAX (BioGRID) [PMID 31950832]; BCL10 (IntAct) [PMID 19444310]; BCL2L14 (BioGRID) [PMID 18006276]; BCL3 (BioGRID/HPRD) [PMID 10362352]; BECN1 (IntAct) [PMID 22028648]; BIRC5 (BioGRID) [PMID 29596838]; BLM (IntAct/BioGRID) [PMID 21145461].
COPS5 interacts with BLMH (IntAct/BioGRID) [PMID 21145461]; BLVRA (BioGRID) [PMID 31950832]; BOD1L1 (BioGRID) [PMID 35831314]; BRCC3 (BioGRID) [PMID 19214193]; BRD4 (IntAct/BioGRID) [PMID 27107012]; BROX (BioGRID) [PMID 31950832]; BRSK2 (IntAct/BioGRID) [PMID 22609399]; BRWD1 (IntAct/BioGRID) [PMID 21145461, 35914814]; BTBD1 (IntAct/BioGRID) [PMID 19295130, 21145461, 26186194, 28514442, 33961781]; BTBD2 (IntAct/BioGRID) [PMID 19615732, 21145461, 26186194, 28514442, 33961781]; BTBD9 (IntAct/BioGRID) [PMID 21145461]; BTG3 (IntAct) [PMID 35914814]; BUB3 (IntAct/BioGRID) [PMID 21145461]; BYSL (IntAct/BioGRID) [PMID 21145461]; C10orf55 (IntAct/BioGRID) [PMID 21145461]; C1QBP (IntAct/BioGRID) [PMID 21145461]; C7orf50 (IntAct/BioGRID) [PMID 21145461]; C8orf33 (BioGRID) [PMID 31950832]; C9orf78 (BioGRID) [PMID 35241646]; CACNA1C (BioGRID) [PMID 16483597]; CALD1 (IntAct/BioGRID) [PMID 21145461, 31950832]; CALML5 (IntAct/BioGRID) [PMID 21145461]; CAMK2B (BioGRID) [PMID 31950832]; CAMKV (IntAct/BioGRID) [PMID 21145461]; CAND1 (IntAct/BioGRID) [PMID 16861300, 21145461].
COPS5 interacts with CAND2 (BioGRID) [PMID 31950832]; CAPN2 (BioGRID) [PMID 31950832]; CAPRIN1 (IntAct/BioGRID) [PMID 21145461]; CARD11 (IntAct/BioGRID) [PMID 19444310]; CARM1 (IntAct/BioGRID) [PMID 21145461, 31950832]; CAST (BioGRID) [PMID 22863883]; CBR1 (IntAct/BioGRID) [PMID 21145461]; CBS (BioGRID) [PMID 31950832]; CC2D1A (BioGRID) [PMID 31950832]; CCAR2 (IntAct/BioGRID) [PMID 21145461]; CCDC47 (IntAct/BioGRID) [PMID 21145461]; CCNA1 (IntAct/BioGRID) [PMID 21145461]; CCNA2 (IntAct/BioGRID) [PMID 21145461]; CCNDBP1 (IntAct/BioGRID) [PMID 15887118]; CCPG1 (BIND/IntAct/BioGRID) [PMID 15604093, 21145461]; CCT2 (IntAct/BioGRID) [PMID 21145461]; CCT4 (BioGRID) [PMID 21145461]; CCT8 (IntAct/BioGRID) [PMID 21145461]; CD274 (BioGRID) [PMID 31802034, 35114597]; CD93 (IntAct/BioGRID) [PMID 21988832]; CDC20 (IntAct/BioGRID) [PMID 21145461]; CDC5L (IntAct/BioGRID) [PMID 20467437]; CDIPT (BioGRID) [PMID 31950832]; CDK1 (IntAct) [PMID 21145461]; CDK2 (IntAct/BioGRID) [PMID 21145461, 23926101].
COPS5 interacts with CDK3 (IntAct/BioGRID) [PMID 21145461]; CDK4 (IntAct/BioGRID) [PMID 21145461]; CDKN1B (BIND/IntAct/BioGRID/HPRD) [PMID 12082530, 15480426, 15688030, 16951171, 17951406, 18202760 and 5 more]; CDKN1C (BioGRID) [PMID 26606000]; CDKN2A (IntAct/BioGRID) [PMID 21145461]; CDT1 (BioGRID) [PMID 17079684]; CELF1 (IntAct) [PMID 31413325]; CENPT (BioGRID) [PMID 23926101]; CENPW (BioGRID) [PMID 23926101, 29863914]; CEP55 (BioGRID) [PMID 31950832]; CFAP298 (IntAct) [PMID 35914814]; CFAP300 (IntAct/BioGRID) [PMID 21145461]; CFAP58 (BioGRID) [PMID 21145461]; CHEK1 (IntAct/BioGRID) [PMID 21145461]; CHMP2B (BioGRID) [PMID 31950832]; CHUK (BioGRID) [PMID 19656241, 23636414, 31950832]; CIPC (IntAct/BioGRID) [PMID 21145461, 26186194, 28514442, 33961781]; CIRBP (IntAct/BioGRID) [PMID 21145461]; CKAP4 (IntAct/BioGRID) [PMID 21145461]; CKS1B (IntAct/BioGRID) [PMID 21145461]; CLPTM1 (BioGRID) [PMID 31950832]; CLTA (IntAct/BioGRID) [PMID 21145461]; CLTC (IntAct/BioGRID) [PMID 21145461]; CLTCL1 (IntAct/BioGRID) [PMID 21145461]; CNDP2 (BioGRID) [PMID 31950832].
COPS5 interacts with CNTN4 (IntAct/BioGRID) [PMID 21145461]; COA3 (BioGRID) [PMID 31950832]; COP1 (BioGRID) [PMID 19295130]; COPG2 (BioGRID) [PMID 31950832]; COPS2 (IntAct/DIP/BioGRID/HPRD) [PMID 9535219, 10903862, 11285227, 11337588, 15304329, 16045761 and 22 more]; COPS3 (IntAct/DIP/BioGRID/HPRD) [PMID 9535219, 11285227, 11337588, 16036220, 16624822, 18850735 and 17 more]; COPS4 (IntAct/DIP/BioGRID/HPRD) [PMID 9535219, 11285227, 11337588, 16624822, 18850735, 19214193 and 17 more]; COPS6 (BIND/IntAct/DIP/BioGRID/HPRD) [PMID 9535219, 11285227, 11337588, 12615944, 18850735, 19141280 and 20 more]; COPS7A (IntAct/DIP/BioGRID/HPRD) [PMID 9535219, 10903862, 11285227, 11337588, 12628923, 17403899 and 20 more]; COPS7B (IntAct/DIP/BioGRID) [PMID 16624822, 18850735, 19295130, 19615732, 20399188, 21145461 and 11 more]; COPS8 (IntAct/DIP/BioGRID/HPRD) [PMID 9535219, 9707402, 11285227, 11337588, 15304329, 18850735 and 15 more]; COPS9 (IntAct/BioGRID) [PMID 21145461, 23776465, 26456823, 33961781]; COPZ1 (BioGRID) [PMID 31950832]; CPNE1 (BioGRID) [PMID 29448099]; CPNE2 (IntAct/BioGRID) [PMID 21145461]; CPNE3 (BioGRID) [PMID 26719032]; CPNE7 (IntAct/BioGRID) [PMID 21145461]; CPSF1 (BioGRID) [PMID 18173839]; CPSF3 (BioGRID) [PMID 31950832]; CRBN (IntAct/DIP/BioGRID) [PMID 21145461, 24292625, 27029275, 31950832]; CREB3 (BioGRID) [PMID 23583719]; CSDE1 (IntAct/BioGRID) [PMID 21145461]; CSK (BioGRID) [PMID 31950832]; CSN1S1 (BioGRID) [PMID 18850735]; CSNK1A1 (BioGRID) [PMID 19576224].
COPS5 interacts with CSNK2A1 (BioGRID) [PMID 24725084]; CT45A5 (BioGRID) [PMID 33961781]; CTNNA1 (IntAct/BioGRID) [PMID 21145461, 31950832]; CTNNB1 (BioGRID) [PMID 19576224, 24882689]; CTPS1 (IntAct/BioGRID) [PMID 21145461, 31950832]; CTTN (BioGRID) [PMID 31950832]; CUL1 (IntAct/BioGRID) [PMID 16036220, 18850735, 19141280, 19615732, 21145461, 21249194 and 16 more]; CUL2 (IntAct/BioGRID) [PMID 18850735, 19295130, 19615732, 21145461, 22013077, 22956996 and 2 more]; CUL3 (IntAct/DIP/BioGRID) [PMID 18850735, 19295130, 19615732, 21145461, 22013077, 27029275 and 6 more]; CUL4A (IntAct/DIP/BioGRID/HPRD) [PMID 11337588, 12732143, 16964240, 17079684, 18606781, 18850735 and 14 more]; CUL4B (IntAct/BioGRID) [PMID 18850735, 19295130, 19615732, 21145461, 23238014, 23357576 and 7 more]; CUL5 (IntAct/BioGRID/HPRD) [PMID 11337588, 21145461, 30587576, 31253590, 31950832, 36423380]; CXCL2 (IntAct/BioGRID) [PMID 21145461]; CYFIP1 (BioGRID) [PMID 31950832]; CYFIP2 (BioGRID) [PMID 31950832]; DAP3 (BioGRID) [PMID 31950832]; DAPK1 (IntAct) [PMID 18850735]; DAZAP1 (IntAct/BioGRID) [PMID 21145461]; DCAF1 (IntAct/BioGRID) [PMID 18606781, 18850735, 19295130, 19615732, 21145461, 33355139 and 2 more]; DCAF11 (IntAct/BioGRID) [PMID 19295130, 19615732, 21145461, 28446751, 31950832, 37689310]; DCAF12 (IntAct/BioGRID) [PMID 21145461]; DCAF16 (IntAct/BioGRID) [PMID 21145461, 37689310]; DCAF4 (IntAct/BioGRID) [PMID 19615732, 21145461, 28514442, 33961781, 37689310]; DCAF4L1 (IntAct/BioGRID) [PMID 21145461]; DCAF4L2 (BioGRID) [PMID 27158335].
COPS5 interacts with DCAF5 (BioGRID) [PMID 31950832]; DCAF8 (IntAct/BioGRID) [PMID 21145461, 37689310]; DCD (IntAct/BioGRID) [PMID 21145461, 31950832]; DCHS2 (IntAct/BioGRID) [PMID 21145461]; DCUN1D1 (IntAct/BioGRID) [PMID 21145461]; DDA1 (IntAct/BioGRID) [PMID 19295130, 21145461]; DDB1 (IntAct/DIP/BioGRID) [PMID 16949367, 16964240, 18850735, 19214193, 19295130, 21145461 and 5 more]; DDB2 (IntAct/BioGRID) [PMID 12732143, 16260596, 17079684, 18850735, 19615732, 21145461 and 6 more]; DDO (IntAct/BioGRID) [PMID 21988832]; DDX1 (IntAct/BioGRID) [PMID 21145461]; DDX17 (IntAct/BioGRID) [PMID 21145461]; DDX18 (IntAct/BioGRID) [PMID 21145461]; DDX19B (IntAct/BioGRID) [PMID 21145461]; DDX20 (IntAct/BioGRID) [PMID 21145461]; DDX3X (IntAct/BioGRID) [PMID 21145461]; DDX42 (BioGRID) [PMID 31950832]; DDX5 (IntAct/BioGRID) [PMID 21145461]; DDX52 (IntAct/BioGRID) [PMID 21145461]; DDX56 (IntAct/BioGRID) [PMID 21145461]; DDX6 (IntAct/BioGRID) [PMID 21145461]; DEFB127 (IntAct/BioGRID) [PMID 21145461]; DEK (IntAct/BioGRID) [PMID 21145461]; DENR (IntAct/BioGRID) [PMID 28514442, 33961781]; DET1 (IntAct/BioGRID) [PMID 28514442, 33961781, 37689310]; DFFB (BioGRID) [PMID 21145461].
COPS5 interacts with DHX15 (IntAct/BioGRID) [PMID 21145461]; DHX29 (IntAct/BioGRID) [PMID 21145461]; DHX30 (IntAct/BioGRID) [PMID 21145461]; DHX36 (IntAct/BioGRID) [PMID 21145461]; DHX57 (IntAct/BioGRID) [PMID 21145461]; DHX9 (IntAct/BioGRID) [PMID 21145461]; DISC1 (IntAct) [PMID 31413325]; DLAT (IntAct/BioGRID) [PMID 21145461]; DLGAP3 (IntAct/BioGRID) [PMID 21145461]; DNAH2 (IntAct/BioGRID) [PMID 21145461]; DNAJA1 (IntAct/BioGRID) [PMID 21145461]; DNAJA2 (IntAct/BioGRID) [PMID 21145461]; DNAJB6 (BioGRID) [PMID 21145461]; DNAJC10 (IntAct/BioGRID) [PMID 21145461]; DNAJC9 (IntAct/BioGRID) [PMID 21145461, 31950832]; DNM1L (IntAct/BioGRID) [PMID 21145461, 31950832]; DOCK7 (IntAct/BioGRID) [PMID 18850735, 35831314]; DPCD (BioGRID) [PMID 31950832]; DPF2 (IntAct/BioGRID) [PMID 21145461, 28533407]; DPP9 (BioGRID) [PMID 31950832]; DSCAM (IntAct) [PMID 35914814]; DSG1 (IntAct/BioGRID) [PMID 21145461]; DSP (IntAct/BioGRID) [PMID 21145461]; DTL (IntAct/BioGRID) [PMID 16861906, 19295130, 21145461, 23555860, 31950832]; DUSP23 (IntAct) [PMID 21145461].
COPS5 interacts with DYNC1H1 (IntAct/BioGRID) [PMID 21145461]; DYNLL1 (IntAct/BioGRID) [PMID 18850735, 35831314]; EBNA1BP2 (IntAct/BioGRID) [PMID 21145461]; ECSCR (IntAct/BioGRID) [PMID 21145461]; EDNRA (BioGRID) [PMID 20034471]; EDNRB (BioGRID) [PMID 20034471]; EEF1A1 (IntAct/BioGRID) [PMID 21145461]; EEF1A2 (IntAct/BioGRID) [PMID 21145461]; EEF1G (IntAct/BioGRID) [PMID 21145461]; EEF2 (IntAct/BioGRID) [PMID 21145461]; EFTUD2 (IntAct/BioGRID) [PMID 21145461]; EHBP1 (IntAct/BioGRID) [PMID 21145461]; EHMT1 (BioGRID) [PMID 35831314]; EIF1 (BioGRID) [PMID 31950832]; EIF2AK3 (BioGRID) [PMID 15234121]; EIF2B1 (BioGRID) [PMID 31950832]; EIF2S1 (IntAct/BioGRID) [PMID 21145461]; EIF3F (BioGRID) [PMID 26344197, 31950832]; EIF3G (BioGRID) [PMID 31950832]; EIF3H (BioGRID) [PMID 26344197]; EIF3K (BioGRID) [PMID 31950832]; EIF4A1 (BioGRID) [PMID 21145461]; EIF5 (BioGRID) [PMID 31950832]; EIF5A (IntAct/BioGRID) [PMID 21145461]; ELAC2 (IntAct/BioGRID) [PMID 21145461].
COPS5 interacts with ELAVL1 (IntAct/BioGRID) [PMID 21145461]; ELOB (IntAct/BioGRID) [PMID 21145461, 31253590]; ELOC (IntAct/BioGRID) [PMID 21145461, 31950832]; ELOCP3 (BioGRID) [PMID 21145461]; EMC1 (BioGRID) [PMID 31950832]; EMD (BioGRID) [PMID 31950832]; EMG1 (BioGRID) [PMID 31950832]; ENO1 (IntAct/BioGRID) [PMID 21145461]; EP300 (BioGRID) [PMID 33742100]; EPB41L1 (BioGRID) [PMID 22863883]; EPB41L2 (IntAct/BioGRID) [PMID 18850735, 35831314]; EPRS1 (IntAct/BioGRID) [PMID 21145461]; ERCC8 (IntAct/BioGRID) [PMID 12732143, 16751180, 19615732, 21145461, 29531219, 34581821]; ERN1 (BioGRID/HPRD) [PMID 15234121, 17951406]; ERO1A (BioGRID) [PMID 31950832]; ERRFI1 (BioGRID) [PMID 20351267]; ESR1 (BioGRID/HPRD) [PMID 15899841]; ETF1 (BioGRID) [PMID 31950832]; EWSR1 (IntAct/BioGRID) [PMID 21145461]; EXOSC9 (IntAct/BioGRID) [PMID 21145461]; F2RL1 (IntAct/BioGRID/HPRD) [PMID 16410250]; FAM114A2 (IntAct/BioGRID) [PMID 21145461]; FAM83H (IntAct/BioGRID) [PMID 21145461]; FAM98A (IntAct/BioGRID) [PMID 21145461, 31950832]; FAM98B (IntAct/BioGRID) [PMID 21145461].
COPS5 interacts with FANK1 (BioGRID) [PMID 20978819]; FAU (IntAct/BioGRID) [PMID 21145461]; FBL (IntAct/BioGRID) [PMID 12082530, 21145461]; FBLL1 (IntAct/BioGRID) [PMID 21145461]; FBXL14 (IntAct/BioGRID) [PMID 21145461, 33961781]; FBXL18 (IntAct/BioGRID) [PMID 21145461]; FBXL5 (IntAct/BioGRID) [PMID 21145461, 28514442, 33961781]; FBXO10 (IntAct/BioGRID) [PMID 21145461]; FBXO11 (IntAct/BioGRID) [PMID 19615732, 21145461]; FBXO17 (IntAct/BioGRID) [PMID 19615732, 21145461, 26186194, 28514442, 33961781]; FBXO21 (IntAct/BioGRID) [PMID 21145461]; FBXO22 (IntAct/BioGRID) [PMID 19615732, 21145461]; FBXO3 (IntAct/BioGRID) [PMID 21145461]; FBXO31 (IntAct/BioGRID) [PMID 21145461]; FBXO42 (BioGRID) [PMID 36129980]; FBXO44 (IntAct/BioGRID) [PMID 21145461]; FBXO46 (IntAct/BioGRID) [PMID 18850735, 21145461]; FBXO6 (BioGRID) [PMID 22268729]; FBXO7 (IntAct/BioGRID) [PMID 21145461, 28514442, 33961781]; FBXO9 (IntAct/BioGRID) [PMID 21145461]; FBXW11 (IntAct/BioGRID) [PMID 21145461]; FBXW4 (BioGRID) [PMID 23658844]; FBXW9 (IntAct/BioGRID) [PMID 21145461]; FECH (IntAct/BioGRID) [PMID 21145461]; FEM1B (IntAct/BioGRID) [PMID 21145461, 31950832].
COPS5 interacts with FEM1C (IntAct/BioGRID) [PMID 21145461]; FIGN (IntAct/BioGRID) [PMID 21145461]; FIP1L1 (IntAct/BioGRID) [PMID 21145461]; FKBP8 (BioGRID) [PMID 31950832]; FLG2 (IntAct/BioGRID) [PMID 21145461]; FLOT1 (IntAct) [PMID 18850735]; FLOT2 (BioGRID) [PMID 31950832]; FNIP1 (IntAct/BioGRID) [PMID 26186194, 28514442, 33961781]; FOXM1 (BioGRID) [PMID 30352219]; FTSJ3 (IntAct/BioGRID) [PMID 21145461]; FUBP1 (IntAct/BioGRID) [PMID 21145461]; FUBP3 (IntAct/BioGRID) [PMID 21145461]; FUS (IntAct/BioGRID) [PMID 21145461]; FXR1 (IntAct/BioGRID) [PMID 21145461]; G3BP1 (IntAct/BioGRID) [PMID 21145461]; G3BP2 (IntAct/BioGRID) [PMID 21145461]; GADD45GIP1 (IntAct/BioGRID) [PMID 21145461]; GALNT13 (IntAct/BioGRID) [PMID 21145461]; GAPDH (IntAct/BioGRID) [PMID 21145461, 24421388]; GAPVD1 (BioGRID) [PMID 31950832]; GATD3 (IntAct) [PMID 35914814]; GDNF (BioGRID) [PMID 21145461]; GEMIN4 (BioGRID) [PMID 31950832]; GEMIN5 (BioGRID) [PMID 31950832]; GET3 (BioGRID) [PMID 31950832].
COPS5 interacts with GFER (IntAct/BioGRID/HPRD) [PMID 11709497, 14500725, 15304329]; GFI1B (IntAct/BioGRID/HPRD) [PMID 16713569]; GGH (IntAct/BioGRID) [PMID 21145461]; GNB1 (BioGRID) [PMID 31950832]; GNB5 (IntAct/BioGRID) [PMID 26186194, 28514442, 33961781]; GNL3 (IntAct/BioGRID) [PMID 21145461]; GNPDA1 (BioGRID) [PMID 31950832]; GOLGA8G (BioGRID) [PMID 33961781]; GOT2 (BioGRID) [PMID 31950832]; GPS1 (IntAct/DIP/BioGRID/HPRD) [PMID 9535219, 11285227, 11337588, 15304329, 16624822, 18850735 and 16 more]; GRB2 (BioGRID) [PMID 35831314]; GRIK1 (IntAct) [PMID 35914814]; GRWD1 (IntAct/BioGRID) [PMID 21145461]; GSK3B (BioGRID) [PMID 19576224]; GSTM3 (BioGRID) [PMID 31950832]; GSTP1 (IntAct/BioGRID) [PMID 21145461]; GTPBP1 (IntAct/BioGRID) [PMID 21145461, 31950832]; GTPBP3 (IntAct/BioGRID) [PMID 32296183]; GTPBP4 (IntAct/BioGRID) [PMID 21145461]; GUCY1A1 (BioGRID) [PMID 24725084]; GVINP1 (IntAct) [PMID 21145461]; GYS1 (IntAct/BioGRID) [PMID 21145461, 31950832]; H1-2 (IntAct/BioGRID) [PMID 21145461]; H2AC11 (BioGRID) [PMID 21145461]; H2AC13 (BioGRID) [PMID 21145461].
COPS5 interacts with H2AC14 (BioGRID) [PMID 21145461]; H2AC15 (BioGRID) [PMID 21145461]; H2AC16 (BioGRID) [PMID 21145461]; H2AC17 (BioGRID) [PMID 21145461]; H2AC4 (BioGRID) [PMID 21145461]; H2AC8 (BioGRID) [PMID 21145461]; H2BC21 (IntAct/BioGRID) [PMID 21145461]; H3-3A (BioGRID) [PMID 35831314]; H3-3B (BioGRID) [PMID 35831314]; H4C1 (BioGRID) [PMID 21145461]; H4C11 (BioGRID) [PMID 21145461]; H4C12 (BioGRID) [PMID 21145461]; H4C13 (BioGRID) [PMID 21145461]; H4C14 (BioGRID) [PMID 21145461]; H4C15 (BioGRID) [PMID 21145461]; H4C16 (BioGRID) [PMID 21145461]; H4C2 (BioGRID) [PMID 21145461]; H4C3 (BioGRID) [PMID 21145461]; H4C4 (BioGRID) [PMID 21145461]; H4C5 (BioGRID) [PMID 21145461]; H4C6 (BioGRID) [PMID 21145461]; H4C8 (BioGRID) [PMID 21145461]; H4C9 (BioGRID) [PMID 21145461]; HAGH (BioGRID) [PMID 31950832]; HAND2 (BioGRID/HPRD) [PMID 11812799].
COPS5 interacts with HARS1 (BioGRID) [PMID 31950832]; HAT1 (IntAct/BioGRID) [PMID 21145461]; HBS1L (BioGRID) [PMID 31950832]; HDAC1 (BioGRID) [PMID 35831314]; HDLBP (IntAct/BioGRID) [PMID 21145461]; HECTD1 (BioGRID) [PMID 31950832]; HIF1A (BIND/BioGRID/HPRD) [PMID 11707426, 15082527, 26352431]; HM13 (BioGRID) [PMID 31950832]; HMGB3P1 (BioGRID) [PMID 21145461]; HNF4A (BIND/BioGRID/HPRD) [PMID 15604093]; HNF4G (BIND/BioGRID/HPRD) [PMID 15604093]; HNRNPA0 (IntAct/BioGRID) [PMID 21145461]; HNRNPA1 (IntAct/BioGRID) [PMID 21145461]; HNRNPA2B1 (IntAct/BioGRID) [PMID 21145461]; HNRNPA3 (IntAct/BioGRID) [PMID 21145461]; HNRNPAB (IntAct/BioGRID) [PMID 21145461]; HNRNPC (IntAct/BioGRID) [PMID 21145461]; HNRNPCL1 (IntAct/BioGRID) [PMID 21145461]; HNRNPD (IntAct/BioGRID) [PMID 21145461]; HNRNPDL (IntAct/BioGRID) [PMID 21145461]; HNRNPF (IntAct/BioGRID) [PMID 21145461]; HNRNPH1 (IntAct/BioGRID) [PMID 21145461]; HNRNPH2 (BioGRID) [PMID 21145461]; HNRNPH3 (IntAct/BioGRID) [PMID 21145461]; HNRNPK (IntAct/BioGRID) [PMID 21145461].
COPS5 interacts with HNRNPL (IntAct/BioGRID) [PMID 21145461, 28611215]; HNRNPM (IntAct/BioGRID) [PMID 21145461]; HNRNPR (IntAct/BioGRID) [PMID 21145461]; HNRNPU (IntAct/BioGRID) [PMID 21145461]; HNRNPUL1 (IntAct/BioGRID) [PMID 21145461]; HNRNPUL2 (IntAct/BioGRID) [PMID 21145461]; HOXA10 (IntAct/BioGRID) [PMID 21145461]; HRNR (IntAct/BioGRID) [PMID 21145461]; HSCB (IntAct) [PMID 24606901]; HSD11B1L (IntAct/BioGRID) [PMID 21145461]; HSD17B10 (IntAct/BioGRID) [PMID 21145461]; HSP90AA1 (IntAct/BioGRID) [PMID 21145461]; HSP90AA2P (IntAct) [PMID 21145461]; HSP90AB1 (IntAct/BioGRID) [PMID 18850735, 35831314]; HSP90AB2P (IntAct/BioGRID) [PMID 21145461]; HSP90B1 (IntAct/BioGRID) [PMID 21145461]; HSPA1A (IntAct/BioGRID) [PMID 18850735, 21145461]; HSPA1B (IntAct/BioGRID) [PMID 18850735, 21145461]; HSPA1L (IntAct/BioGRID) [PMID 18850735, 21145461, 35831314]; HSPA4 (IntAct/BioGRID) [PMID 21145461]; HSPA4L (BioGRID) [PMID 31950832]; HSPA5 (IntAct/BioGRID) [PMID 18850735, 21145461, 35831314]; HSPA6 (IntAct/BioGRID) [PMID 18850735, 21145461, 35831314]; HSPA7 (IntAct/BioGRID) [PMID 18850735, 21145461]; HSPA8 (IntAct/BioGRID) [PMID 21145461].
COPS5 interacts with HSPA9 (IntAct/BioGRID) [PMID 21145461]; HSPB1 (IntAct/BioGRID) [PMID 21145461]; HSPD1 (IntAct/BioGRID) [PMID 21145461]; HSPH1 (BioGRID) [PMID 31950832]; HTATSF1 (BioGRID) [PMID 31950832]; HTR6 (BioGRID) [PMID 20093369]; HUNK (IntAct) [PMID 35914814]; HUS1 (BioGRID) [PMID 17583730]; HUWE1 (IntAct) [PMID 19214193]; IARS1 (IntAct/BioGRID) [PMID 21145461]; IFIT3 (IntAct/DIP) [PMID 17050680]; IGF2BP1 (IntAct/BioGRID) [PMID 21145461]; IGF2BP3 (IntAct/BioGRID) [PMID 21145461]; IKBKB (BioGRID) [PMID 19656241, 23636414, 31950832]; ILF2 (IntAct/BioGRID) [PMID 21145461]; ILF3 (IntAct/BioGRID) [PMID 21145461]; ILK (BioGRID) [PMID 21145461]; IMPDH2 (IntAct/BioGRID) [PMID 21145461]; IRF5 (BioGRID) [PMID 29339435]; IRF8 (IntAct/BioGRID) [PMID 21903422]; IRS4 (IntAct/BioGRID) [PMID 21145461]; ISL1 (IntAct/BioGRID) [PMID 21145461]; ISL2 (IntAct/BioGRID) [PMID 21145461]; ITGB2 (BioGRID) [PMID 10766246]; JAGN1 (BioGRID) [PMID 31950832].
COPS5 interacts with JUN (IntAct/BioGRID/HPRD) [PMID 8837781, 10766246, 20093369, 25609649]; JUND (IntAct/BioGRID/HPRD) [PMID 8837781, 21145461]; JUP (IntAct/BioGRID) [PMID 21145461, 31950832]; KARS1 (IntAct/BioGRID) [PMID 21145461]; KBTBD4 (IntAct/BioGRID) [PMID 21145461]; KBTBD6 (IntAct/BioGRID) [PMID 21145461]; KCTD10 (IntAct/BioGRID) [PMID 21145461]; KCTD18 (IntAct/BioGRID) [PMID 21145461]; KCTD3 (IntAct/BioGRID) [PMID 21145461]; KCTD6 (IntAct/BioGRID) [PMID 21145461]; KHK (IntAct/BioGRID) [PMID 21145461]; KHSRP (IntAct/BioGRID) [PMID 21145461]; KIF5B (BioGRID) [PMID 22863883]; KIFBP (BioGRID) [PMID 35831314]; KLHDC3 (BioGRID) [PMID 33961781]; KLHL10 (IntAct/BioGRID) [PMID 28514442, 33961781]; KLHL12 (IntAct/BioGRID) [PMID 21145461, 30190310]; KLHL13 (IntAct/BioGRID) [PMID 19615732, 21145461]; KLHL15 (IntAct/BioGRID) [PMID 19615732, 21145461]; KLHL18 (IntAct/BioGRID) [PMID 19615732, 21145461]; KLHL21 (IntAct/BioGRID) [PMID 21145461]; KLHL22 (IntAct/BioGRID) [PMID 19615732, 21145461]; KLHL23 (IntAct/BioGRID) [PMID 21145461]; KLHL24 (IntAct/BioGRID) [PMID 19615732, 21145461]; KLHL26 (IntAct/BioGRID) [PMID 21145461].
COPS5 interacts with KLHL36 (IntAct/BioGRID) [PMID 21145461]; KLHL42 (IntAct/BioGRID) [PMID 18850735, 21145461, 31950832]; KLHL8 (IntAct/BioGRID) [PMID 21145461]; KLHL9 (IntAct/BioGRID) [PMID 19615732, 21145461]; KPNA1 (IntAct/BioGRID) [PMID 21145461]; KPNA2 (BioGRID) [PMID 21145461]; KPNA6 (BioGRID) [PMID 31950832]; KPNB1 (IntAct/BioGRID) [PMID 21145461]; KRT1 (IntAct/BioGRID) [PMID 21145461]; KRT10 (IntAct/BioGRID) [PMID 21145461]; KRT13 (IntAct/BioGRID) [PMID 21145461]; KRT14 (IntAct/BioGRID) [PMID 21145461]; KRT16 (IntAct/BioGRID) [PMID 21145461]; KRT17 (IntAct/BioGRID) [PMID 21145461]; KRT2 (IntAct/BioGRID) [PMID 21145461]; KRT24 (IntAct/BioGRID) [PMID 21145461]; KRT3 (IntAct/BioGRID) [PMID 21145461]; KRT5 (IntAct/BioGRID) [PMID 21145461]; KRT6A (IntAct/BioGRID) [PMID 21145461]; KRT6B (IntAct/BioGRID) [PMID 21145461]; KRT6C (IntAct/BioGRID) [PMID 21145461]; KRT71 (IntAct/BioGRID) [PMID 21145461]; KRT75 (IntAct/BioGRID) [PMID 21145461]; KRT76 (IntAct/BioGRID) [PMID 21145461]; KRT78 (IntAct/BioGRID) [PMID 21145461].
COPS5 interacts with KRT80 (IntAct/BioGRID) [PMID 21145461]; KRT9 (IntAct/BioGRID) [PMID 21145461]; KYAT3 (IntAct/BioGRID) [PMID 21145461]; LARP1 (IntAct/BioGRID) [PMID 21145461]; LARP4B (IntAct/BioGRID) [PMID 21145461]; LASP1 (BioGRID) [PMID 29226323]; LCOR (IntAct) [PMID 35914814]; LDHB (IntAct/BioGRID) [PMID 21145461]; LGALS3BP (IntAct/BioGRID) [PMID 21145461]; LGALS7 (BioGRID) [PMID 21145461]; LGALS7B (BioGRID) [PMID 21145461]; LIN28B (IntAct/BioGRID) [PMID 21145461]; LIN7C (IntAct) [PMID 18850735]; LMAN2 (BioGRID) [PMID 31950832]; LPP (BioGRID) [PMID 26344197]; LRBA (BioGRID) [PMID 31950832]; LRCH2 (IntAct/BioGRID) [PMID 18850735, 21145461]; LRP1 (BioGRID) [PMID 23926111]; LRR1 (IntAct/BioGRID) [PMID 19295130, 19615732, 21145461]; LRRC14 (IntAct/BioGRID) [PMID 19615732, 21145461, 31950832]; LRRC47 (IntAct/BioGRID) [PMID 21145461]; LSM12 (IntAct/BioGRID) [PMID 21145461]; LUC7L2 (IntAct/BioGRID) [PMID 21145461]; LUC7L3 (IntAct/BioGRID) [PMID 21145461]; LYAR (IntAct/BioGRID) [PMID 21145461].